Organism: Homo sapiens
Source: GTRD 20.06 (part 9 of 12)
Method: at least one ChIP-seq meta-cluster of the factor in the promoter, -1000 to +100 bp from the transcription start site

Bound genes, continued:
DMD, PCDHA10, ENSG00000237784, FANK1-AS1, ENSG00000260762, ENSG00000224553, EPOP, CTSO, SLC25A11, ALG5, AC026950.2, ENSG00000225975, HM13-IT1, ENSG00000177337, HSPA2, ITIH1, SPPL2A, ZNG1B, LINC02292, TRIDDENT, PCSK6-AS1, HOXA3, NPFFR1, DEFB116, ADNP2,
RAB5B, CDIPT, ENSG00000235665, FBXO28, ENSG00000236617, MAEA, HIKESHIP2, MIR4421, GJB1, PAQR4, HAP1, AJAP1, NNMT, ENSG00000255627, ENSG00000231470, ENSG00000268620, ENSG00000239670, ENSG00000259337, CENPM, LOC100506474, ENSG00000223986, THPO, LOC105371200, ZNF587, TMTC2,
RACK1, ABCC5, IFIT5, AC108136.1, HCRTR1, ENSG00000235010, DUSP4, ENSG00000278991, ENSG00000273049, MATN4, UNC93B8, ADAM3A, CANX, ENSG00000186301, PSMD11, SFTPA2, H2BC27P, ENSG00000265262, RGS9, RNA5S12, ALAD, SLC17A2, LOC105371129, ENSG00000111671, ENSG00000217178,
FSTL4, ARHGEF28, AC011726.2, LTA, AC098934.4, TNN, SYCP1, EEF1G, MRPL57P7, LHX4, NAGPA, NINL, C14orf39, ZNF271P, ENSG00000277611, ENSG00000230614, LPAR1, C1orf74, ENSG00000261804, RPS2P13, CCDC66, SLITRK5, PITX1-AS1, IZUMO1, ENSG00000232068,
ENSG00000231694, PRKCD, PRNT, SLCO2A1, RRP15, AC093072.1, ENSG00000258107, ENSG00000231888, LRIG3-DT, LMCD1, UBE3D, NUFIP1, LMO7-AS1, AL133410.1, TRAM1, MIR3187, PTTG1IP, PALMD, RAB8A, HROB, ENSG00000230889, MPC1L, ENSG00000279827, LINC02369, CYP2U1,
FLRT2, STAU1, TRAF1, NDUFAF1, LINC02525, ADRM1, TSC2, CPA1, AL158151.2, ADAD2-AS1, CNNM2, COL8A1, MRTO4, ENSG00000249540, RNVU1-14, DNAJC14, MRPL44, TUBAP14, AL157871.5, AC003982.1, MIR124-1HG, ENSG00000225138, ENSG00000267699, ENSG00000276067, BNIP5,
MIR7515, RNU6-554P, CHIC2, CISH, RPL34P18, YWHAB, ENSG00000235108, PLK5, COBLL1, HMSD, ARPP19, AC002480.4, SNRPF-DT, STPG2, AC134349.1, RNF14, KRT18P29, ANKRD20A3P, P4HA3, MIR941-1, HOXD8, LZTS2, CFAP206, CT45A1, CHROMR,
RPL21P36, AL390860.1, CDKN2C, OSBP, SNHG7, ENSG00000231467, VWA3A, GRWD1, RN7SL266P, ENSG00000280115, AC005625.1, EPS15L1, FBXO25, AC096536.2, AL080276.2, VPS51P13, HEY2, RPL4P3, PRKRA, LINC01998, DNAH10, AFF4, NQO2-AS1, PSMA4, LOC124900370,
ENSG00000267185, ENSG00000229530, LINC01837, ENSG00000226973, ELK1P1, ENSG00000214646, ENSG00000283529, AC022167.2, LINC01954, AC068196.1, KIAA1614, PRRT3-AS1, PGR, LRRC37A6P, ENSG00000235534, TRPC7, RPS26P19, RRAGB, ENSG00000225358, ENSG00000233483, ENSG00000267321, AC006019.2, ENSG00000253582, AL449266.1, TOX3,
ZKSCAN4, RPRM, GLRX, ARPP21, LCE2B, TRAV6, CCNA1, HRH1, CRYGC, RDUR, ENSG00000272834, AC080038.2, ENSG00000214031, AC099811.4, MKRN1, CYP4F3, NRIP2, MRRF, FARP1-AS1, ENSG00000213731, CDC14A, RNU6-925P, NR3C1P1, DEPDC1B, ENSG00000245281,
ICAM1, TRIM28, SRRM2-AS1, COG1, SDCCAG8, ENSG00000225249, CLIP1, MIR941-2, TMCC2, MSANTD2P1, NUDT14, CCDC169-SOHLH2, SLC35E1, ARHGAP11B-DT, ENSG00000282527, HDGFL3, SS18L2, CCDC81, STK4, SARAF, AC108868.1, ENSG00000251483, LINC02072, TNFSF13B, RANBP6,
TRIM50, IQCC, AC097641.2, ZNF789, SDCBP2-AS1, LRCH3, AL662844.4, ADAM5, ARHGAP27, ENSG00000228161, GRAMD4, SPATA13, FAM20C, SULT1C2P2, ENSG00000229155, RNASEK-C17orf49, GDNF, AC019131.2, BCAS3, MIR148A, KRT10, TRGV5P, DIRAS2, ENSG00000273654, EPS8L1,
SYT10, RPP30, HNRNPH3, TMEM216, CCDC88C-DT, ZNF426-DT, ENSG00000261326, AC092802.3, SLC39A8, PNPLA3, TRIM35, PRR23A, ELAPOR1, ENSG00000263862, NACC2, ENSG00000226747, PPOX, LRRC9, MBOAT1, PDP1, AC110285.6, GPX1, MMRN2, SERTAD3, PAGE2B,
OSBPL10, RNU6-375P, ENSG00000236015, ENSG00000213160, ALKBH3, PCOLCE-AS1, ENSG00000241456, JMJD8, DTX1, LINC00607, MIR4744, KPNA5, FRG1-DT, ENSG00000259301, RGMA, THOC6, PLEKHA3, PDE2A, ENSG00000234782, ENSG00000213187, ENSG00000261056, TYW5, HOXC10, TIGD3, NDUFS6,
PANK3P1, FAM162B, SH3YL1, CYMP, ZSCAN26, AC005520.5, CHPF2, PRKAA2, ENSG00000236542, PIWIL4, AL450344.1, BATF3, CCDC62, DPYSL4, ENSG00000229792, ENSG00000283234, ENSG00000261647, PPIAP51, COXFA4L2, FGF20, STAG3, AL136181.1, CFAP65, ENSG00000232104, LINC02654,
GSE1-AS1, LCMT1-AS1, NMNAT3, AC012435.3, FRAT1, SNORD49A, ANKIB1, NUP35, TACC1, ASIC2, MRPS16, HERPUD2-AS1, ZNF646, PNRC2, C17orf47, MIR181A2HG, GNG5, MIR3193, NAXD, ZNF425, ENSG00000259630, LINC00629, FPGT-TNNI3K, ENSG00000220130, ROR2,
ENSG00000233117, GLI1, TNRC18, ENSG00000260668, DYRK1A, KIFC3, AFG2A, ENSG00000233806, TSPY26P, SAXO4, PARP8, LINC02424, OAS3, ERCC8, ENSG00000180105, ENSG00000271511, ZNF449, KMT5A, PSMA8, ZSWIM6, AC116609.2, ENSG00000279023, ENSG00000258168, EMC1-AS1, ZNF670-ZNF695,
ODF1, MACROD2, DPP10-AS1, SIVA1, ZHX1-C8orf76, IFT54, SH2D3C, KCNH6, BCL7C, GOLT1A, LINC01465, IFT74-AS1, RAC1, RPP14, WAC, RNF11, SLC12A2, AL645939.4, NPNT, AC136475.5, ENSG00000232807, BTBD2, DKK1, AC079801.1, AC119396.1,
AC025262.1, VWA8, EOLA1-DT, ARPC1A, ENSG00000268997, IRAK2, ENSG00000242242, QRICH1, CLDN14, AL162724.1, NDUFAF4, ENSG00000213170, ENSG00000231715, LMAN2L, NLRX1, RAPGEF4, CHRNA1, IDI2-AS1, CYP4V2, CHCHD4, ENSG00000239265, SLC6A1-AS1, TOE1, HAUS5, ENSG00000281635,
HIBADH, SLC43A1, ENSG00000235683, ENSG00000221857, IL12B, ENSG00000217094, C10orf55, CDC45, NAA80, DIABLO, MIR770, VRK1, PRKAG1, NDRG1, H3P13, PURA, UQCRB, SLC7A2-IT1, ATP6V1F, RUNDC1, RPL37, SEC23IP, AC010834.3, FRG1CP, LINC01690,
ENSG00000237265, SH3BP4, RN7SL32P, ENSG00000255122, ENSG00000268173, DIPK2A, ESAM-AS1, FCF1P3, CDCP1, RNU6-693P, ENSG00000229970, DNAJB5, PODXL, AP5B1, ENSG00000250061, SMOC2, ENSG00000250103, ARHGEF40, HDHD3, ENSG00000242948, ENSG00000267858, ENSG00000224040, CCNQ, UBE2Q2, MT1F,
PRDX5, ENSG00000230485, IFT57, UBQLN2, ZNF503-AS1, GLI4, ENSG00000253567, UBIAD1, PCDH10-DT, WDR75, SOX2-OT, TMEM138, ENSG00000225979, GMFB, BMP2K-DT, CBARP, ZNF596, ENSG00000229947, ENSG00000223635, ENSG00000271525, KLF2-DT, TSC22D3, LINC01143, ST7-AS1, AC012358.3,
ENSG00000231770, EMC8, GTF2I, EIF3I, MINAR1, ENSG00000250848, ANO10, DDX21, ADAM15, ENSG00000230866, MIR759, BRSK1, ENSG00000219368, ERC1, COG8, SKA3, FBXL15, DGKG, AC104984.5, LINC01586, AL136982.7, AC090260.1, CLIC3, CORO1C, ENSG00000257137,
GPR143, ENSG00000217805, SLC7A6OS, AC131274.4, DPY19L3-DT, AC073263.2, MYPOP, AC016738.1, ENSG00000216753, RAET1K, ENSG00000249216, SYT12, HSPE1-MOB4, ENSG00000254755, AC026124.2, RPL39P28, INSIG1, SALL1, BRD3OS, ENSG00000222604, ENSG00000274086, CHD9, SLC44A3, ENSG00000263709, SMIM47,
YJEFN3, ENSG00000229172, MIR4270, SNRPD2, ZNF605, PTPRJ, ENSG00000159239, GDPD3, AC025766.1, CDS2, ENSG00000262097, PSKH1, DCAF7, UBE2O, LOC124900560, PANX3, BOD1, SNRNP200, AC007879.4, CEP89, C1QTNF3, LOC124903667, SERTAD2, MIR26A2, NOP56,
LINC02735, ENSG00000214999, NHLRC2, AC117473.1, AL031587.3, TAF2, WASF1, DCAF11, MIR7702, CLN3, LOC105370185, CYBC1, ENSG00000256630, NUAK1, MIR301B, AP000769.2, GATA6, RN7SKP118, GMPSP1, KRT18P18, ENSG00000240868, SSBP3P4, LINC02434, NR2E1, ENSG00000268575,
RAET1E-AS1, EWSAT1, SUSD6, KCTD16, DTNBP1, MAB21L2, NCOA6, AC027449.1, STRN, ERMN, LINC00347, AC068987.2, MIR4482, ANKRD65, NACAD, LOC105369885, LDHB, STEAP3, LIMS2, TP53TG1, MIR3190, KIF13B, ENSG00000243766, AC012313.7, MZT2A,
SLC50A1, ENSG00000279524, SMPDL3A, MIRLET7IHG, ATP11C, CAPN7, MIR600HG, MIR127, C11orf65, ANKRD11, CAVIN2, GLS2, ABR, ENSG00000260101, MIR3621, CDK13, CDK11B, IL10RA, GREM1-AS1, KATNIP, MIR548AW, PIGO-AS1, RNF186, VPS13C, SPIN1,
TANGO2, ENSG00000266013, AK6, RNF182, AC068790.7, PLAU, AC068134.2, ENSG00000260184, ENSG00000267471, MESP1, HARS2, LOC646012, STOML2, LINC01487, CHID1, KRT39, SLC12A2-DT, COQ5, AL135910.1, ETV3, ENSG00000232454, EPS15-AS1, CDHR3, ENSG00000253913, ENSG00000273352,
GALNT4, ENSG00000228611, PHLPP2, BCL2, CSF1, THEMIS2, PAK6-AS1, PIK3AP1, KCNH4, TEX30, CD7, LOC100420423, LINC02371, LOC101927708, METTL15, ENSG00000271880, LINC02742, AL161668.2, C11orf96, ENSG00000224728, MGAT5, PRSS29P, N4BP1, AL445471.2, SLITRK4,
HORMAD2, RIBC2, DNAJC5B, Z82244.2, RNU6-620P, CUL1, ZCCHC2, PDE8B, ENSG00000256861, ENSG00000279048, AL390816.2, HSD11B1L, GTF2F2P2, ALPK3, ENSG00000279945, ENSG00000271581, CCDC63, EGLN3, AC131009.3, ENSG00000252139, MIR210HG, MAPK10-AS1, NDUFA9, ENSG00000188185, TNFRSF13B,
AL391335.1, ENSG00000279140, MAPK15, FKTN, AMBRA1, NDUFS2, AC006270.1, AP003419.2, ENSG00000250672, ENSG00000267518, AC005606.2, HCFC1, RBAK, AC008050.1, JOSD1, ATP2B2-IT1, ENSG00000234515, COQ3, NSFL1C, ZDHHC4, POLR2J4, PELO, ENSG00000259307, SLC12A6, RAB4B,
EDARADD, B3GALNT2, RPL7P13, ENSG00000272346, POP1, ENSG00000281267, AL645924.1, EGF, SNORD87, AL133163.2, ENSG00000262402, RNU6-584P, ZNF542P, TMEM25, LINC02444, AL160271.2, BMF, ENSG00000258595, ZNF276, ENSG00000233492, ENSG00000275387, ENSG00000276116, GRIN2D, AC005920.4, EPSTI1,
SQSTM1, ATP6V0E2-AS1, KCNJ6, AC005789.1, RNF169, FOXP4, EEF2K, ACTC1, THNSL1, ENSG00000228499, PCNAP4, LINC02642, NUAK2, ENSG00000227634, ENSG00000283355, FERD3L, RNU6-263P, LOC105370645, RHOBTB2, RPS4Y1, ZNF765, SEC1P, FYN, DAB2IP, UCN3,
CDH23, CDC20-DT, ENPP7P4, FTCDNL1, CCND2, ITK, AGTR1, ENSG00000283563, H3P41, LRIG3, RPL7P3, VCP, DMGDH, MIR1238, TRPM7, RELA, RNU6-317P, EDEM1, B3GLCT, LINC03017, KLHDC1, COL1A1, ENSG00000241690, ENSG00000225585, AARS1,
HSD17B2, PTGES3L, CCDC107, SERPINF2, GRM4, ARSF, ENSG00000282206, LINC02029, ENSG00000257228, AC067751.1, ZBTB37, AC123768.2, LINC03107, PCDHGC3, CHST13, PPAN, LINC02693, ZNF234, WWC1, AC022146.2, RN7SKP122, ATP2C2, TRHDE, LINC01056, PEX13,
KRT27, ENSG00000255207, TBL2, ATP6V1C2, ENSG00000267334, LINC01271, OBSCN-AS1, SLC25A20, PRSS48, ISCA1, RAI1, TSPAN2, FKBP8, WSCD1, TOMM6, MMS22L, ENSG00000236686, AVP, FAM163B, UTS2B, AXIN2, ISL1-DT, ENSG00000255432, ONECUT2, ENSG00000223519,
ENSG00000259317, DYRK3-AS1, ZNF841, MIR378A, ENSG00000283198, DR1, NPHP3-AS1, ZMYND15, ENSG00000246334, AC084291.1, ENSG00000111780, SYP-AS1, PCSK2, PSAP, SEPTIN1, EPHB2, ASPH, ASL, MUC12, PAMR1, ENSG00000273933, AC064871.2, DUSP9, EFL1, PIK3R2,
DHRS12, GRPR, ENSG00000274225, RNA5SP390, HAMP, HEATR4, LOH12CR2, LOC124902723, ITGA5, CA12, ENSG00000231404, ENSG00000230053, GPCPD1, LOC107986448, ENSG00000268582, CYP4F29P, AL133492.1, NDUFA11, AL512380.1, PLEKHO2, RPL34, ENSG00000232202, RASL12, STX4, ENSG00000241255,
ENSG00000260537, AC002368.1, CALCOCO1, MED23, PRR27, C1orf232, TIMM50, C5orf15, UBTD2, GRM5P1, AP006621.4, LINC00237, CD58, LILRB2, LINC02120, CAPN9, USP14, CRY2, IL11RA, WDSUB1, CRACD, NUTM2A-AS1, RFX4, BSX, RELCH,
SCN3B, ENSG00000189089, CAND2, STK17A, NRL, TRPV1, FTSJ1, FH, INVS, HCG27, FAM181B, ENSG00000213080, HSF2BP, SNORA44, BPNT2, LINC00426, LDAH, IGKV2-38, CRIM1-DT, MIR2117HG, ZNF569, CYTL1, NPHP1, LRRCC1, ENSG00000233124,
IGLCOR22-2, ENSG00000258529, BCL9L, RPS26, SNN, ENSG00000261242, TRH, SLC66A3, ENSG00000235289, ENSG00000270761, ENSG00000198580, MRE11, VPS25, PREP-AS1, KIAA2013, ENSG00000271625, UGDH-AS1, USP45, CDC42EP5, FXR1, SNCB, ENSG00000224465, ENSG00000254670, DCLK2, FGFR3P4,
ENSG00000224723, SPTAN1, AC004825.2, TNFRSF12A, ENSG00000277119, SAXO5, SIX1, APPBP2, LINC01844, CRHR2, DGKQ, SCRT2, DAZAP2, AC079384.1, AL353052.2, ENSG00000269145, TRBV7-9, SCGB1C2, RN7SKP82, WIPI1, ADIPOQ, AC116667.1, P2RY1, ENSG00000257477, RPS13P4,
DLGAP1-AS6, TMEM72, TF, AC233280.1, LZTS1-AS1, MKNK2, AC092746.1, LOXL1-AS1, CDKL4, PLSCR3, BASP1-AS1, CITED1, MBOAT2, AFG3L2, SANBR, TEX55, TRADD, MTA1-DT, MIR4799, MT-TL2, SOCS5P3, AC127029.2, RNFT1-DT, HIST2H2AA3, HES1,
GPR176, ENSG00000267477, CCDC112, SNORA59A, AL158032.2, ENSG00000235105, SMYD4, ENSG00000279700, ADGRF3, ENSG00000265853, UBXN2B, SUCNR1, RPL37P1, AC012065.1, CYP3A43, TMPRSS3, FRRS1L, ENSG00000235361, FTH1P10, ENSG00000235994, MYC, SVOP, FAM76AP1, ENSG00000279152, ENSG00000225329,
OR13C8, THTPA, CORIN, HPCAL1, EGFL7, ENSG00000256167, ALDH1B1, FAM120AOS, ENSG00000254591, ENSG00000264300, NID2, SEMA6A-AS1, CBLB, PPP1R9B, ENSG00000261461, PCDHB12, EML2-AS1, ENSG00000279676, AC000035.1, BTBD1, INPP5E, LOC105378482, AC067750.1, AC008676.1, LOC730668,
SERPINB9, FSCN1, ADGRA2, ZNF718, LOC124902769, CYP4F44P, AP001021.2, LINC02098, ENSG00000201640, LINC01623, NCALD, UBE4B, NECTIN3, RDM1, LY86, MSL2, ZFHX3-AS1, TXNDC12, BX005266.1, RALGAPA2, RN7SL169P, TCEAL1, RASSF4, DDC-AS1, AC134043.2,
RIOK1, CPQ, KDSR-DT, AC004520.1, GPBP1L1, GTSE1, PIK3CD-AS2, ENSG00000235020, TM4SF5, PLAUR, ENSG00000234107, ENSG00000256984, ENSG00000231102, MTRF1L, PHF3, STT3A-AS1, RIPPLY2, SLC4A8-AS1, ATP5MC2, STAMBPL1, PRKCE, CRLF1, ZFP3, PPP3CB, DNTTIP1,
RN7SL672P, MROH7-TTC4, HAT1, RNU6-125P, FBRSL1, ENSG00000255291, ITGB7, ENSG00000231208, AFAP1L1, SLC4A1, PLEKHA8P1, ENSG00000258777, AC096773.1, ENSG00000279533, ROCK1P1, EAF2, ENSG00000212978, AP006333.1, ENSG00000229921, ARF5, GOT1L1, SNORD14B, RNA5SP518, RAET1G, AC104393.1,
CDR2-DT, RN7SL749P, NXPH2, PALLD, ENSG00000249745, ENSG00000244723, NT5C3B, AL645608.7, ATP5MF-PTCD1, AC023300.1, ACBD4, LPO, AC024084.1, SUB1, ENSG00000256083, RASD2, NUP42, ENSG00000231381, ZNF827, AC104662.2, LOC105377261, SPRING1, RNU7-1, AC092608.1, AC005225.3,
ENSG00000236382, AC136475.3, RNU4ATAC15P, CIMAP1B, OXSR1, EPG5, LNCMB1, RNU11, AC016722.1, AC245014.1, COQ8A, RABL3, SHC2, ENSG00000217004, RPL8P3, BBS12, MDS2, FAM86JP, GARRE1, ENSG00000258485, NME5, YWHAQ, SNX6, UBR1, ENSG00000223897,
USP36, ENSG00000259205, ENSG00000227615, AL157414.2, AL358393.1, UBE2E2-DT, MT-TY, AC015878.2, MIR3611, SAR1B, NKX2-8, SNAP29, PTGDS, ETV2, AL035658.1, ALPK2-AS1, ALKBH8, RN7SKP276, ROM1, LOC101928924, STX18P1, SASS6, LOC101927093, TRIQK, CD300A,
PRDM15, RN7SL454P, ENSG00000255443, ENSG00000235698, ENSG00000250016, MEX3C, NSD1, PRR11, ENSG00000272068, WEE2P1, ENSG00000227709, ENSG00000236168, PLEKHA5, ENSG00000213148, RASL10B, ENSG00000250330, SLC22A15, ENSG00000261448, AC021087.4, ENSG00000261067, ENSG00000271099, ENSG00000258233, SREK1, H1-0, ENSG00000263884,
ENSG00000232487, ENSG00000230492, ENSG00000233998, C13orf42, ENSG00000261645, ENSG00000237620, AC010327.5, ATAD1, MPP7, CKMT2, LINC02287, DNAJB2, CLASP1, ZNF875, IGHV3-38, ENSG00000255045, AP005432.2, TMEM200A, LINC00970, ENSG00000260924, LEMD2, DNAAF11, ENSG00000235280, ELOVL2-AS1, CCKBR,
PTGES, POLR2J, ENSG00000279605, IGDCC4, LOC101929408, SIPA1, ENSG00000280603, ENSG00000280300, SEMA3G, LINC01091, FAF2, FXN, AL035706.1, AC103702.1, SUSD3, ENSG00000233720, MROH1, ENSG00000223039, CATSPER4, ENSG00000217120, LHB, ENSG00000280537, DYRK4, TOMM70, PPP1R11,
FGFR3, NECAP2, ADORA2B, TBC1D29P, AC084781.2, ENSG00000262001, AC022509.3, EVI2A, ZNF793, MIR4307, NAA60, AC104151.1, SLC67A1, MIR4261, AC008063.2, AC034206.1, ENSG00000276673, SCYL2P1, LINC01504, FCHSD2, LINC02168, NCAPD2, IGLV2-23, GRHL2, ENSG00000282502,
LHX9, MED22, RPL12P36, PAGE5, ENSG00000270766, ST18, TRPC4, ATP5F1C, AC079834.2, MIR744, MYO6, MAP2K7, GUSBP1, RNF166, RBM27, TNK1, ZNF613, RNU6-476P, HAUS4, SVIL, ENSG00000240219, ENSG00000278982, ZNF574, WDR73, ENSG00000257953,
CDH16, ENOPH1, AC068790.4, COPB2, RNA5SP443, KAT14, GAS2L1, ENSG00000251291, PGLYRP2, MPZL3, RCBTB1, TLN1, ENSG00000273724, RNU7-71P, ENSG00000215110, LOC101927495, TMEM222, ENSG00000246596, VWFP1, AC008734.1, C1QTNF1-AS1, ENSG00000261002, AC015917.2, PLOD2, ATPAF1,
PHF24, AC145285.3, FAM171A1, APOC1P1, ENSG00000273750, FBN1-DT, NPTN, CHI3L1, ENSG00000215878, DPP8, ENSG00000226212, MUL1, AL450270.1, RSL24D1, ENSG00000223478, PROM2, GAS2L3, ENSG00000236491, THUMPD2, TIGD5, COA3, RTL9, ENSG00000229922, CHCHD7, MICALL1,
GPR166P, ENSG00000261439, LMOD1, LAT2, HNRNPR, LINC02028, BTBD6, RNU7-94P, MSRB3, ATP7B, FER, GSTO2, ARFGEF3, ENSG00000267121, SLC18A2, B3GALNT1, DLG1-AS1, ENSG00000231369, C1QL3, IBA57-DT, ENSG00000261821, GTPBP2, PDXDC2P, TUBB2BP1, LOC400026,
FKBP2, ENSG00000276685, RN7SL760P, SPDYE1, AP2S1, ENSG00000233170, ENSG00000241439, ENSG00000269054, ACYP1, ENSG00000232901, AC243547.2, ENSG00000271138, ORC4, WASHC5-AS1, ALS2CL, WDR35-DT, KCTD14, LOC107986237, AC060765.1, GPR160, TLX1NB, AGL, KCNJ12, FLRT2-AS1, DLD,
NPIPB11, ENSG00000263873, STMN1, ENSG00000266794, ATP2B1, TARDBP, GOLGA2P5, STC2, TMEM154, ENSG00000214347, GOLGA1, ENSG00000258971, GAB2, LOC124902108, TMED4, AFP, AC009309.1, AC103564.1, UBP1, ENSG00000234928, DDX52, C18orf54, RPL26P30, SLC2A8, ENSG00000271707,
SSPN-AS1, SPIN2P1, AP003064.2, ENSG00000247570, ENSG00000213866, MIR6072, RRBP1, MMGT1, ENSG00000249916, CEACAM21, TRIM9, IGLVVII-41-1, ENSG00000259180, ARHGAP31-AS1, MIR1915, VGLL4, RNA5SP243, TRRAP, GPD2, SEL1L2, AC024267.3, OTUD3, ENSG00000249565, EFCAB7, AC147067.1,
CMIP, IL17B, RNASEH1-DT, ENSG00000218226, IGFL2, AL360157.1, EMC2, ARRDC5, PNRC1, TUBGCP3, PPP1R7, ENSG00000279460, ZFP28-DT, ENSG00000236858, SLC2A5, LIX1L, ENSG00000283156, C1GALT1C1L, SLC25A6P1, AC022098.4, CNNM3, PTTG1, NRG4, CYP4A43P, RYR2,
ZNF667-AS1, Z93930.3, AC005329.2, ENSG00000236352, LOC105370600, AL365204.2, GMEB1, METTL2A, MARCHF11-AS1, PARD6B, ENSG00000279907, ENSG00000258571, SAMM50P1, TOGARAM1, AC027287.2, CFAP100-DT, TSPAN33, KISS1R, MILIP, MKX, CLEC3B, ARHGAP29-AS1, AP000892.1, METAP2, ADGRG6,
PPP1R13B, ENSG00000237166, FCN2, DHRS2, C12orf56, AC111152.2, ENSG00000255663, POU6F2-AS1, AC073842.2, KHDC1-AS1, AL117379.1, RFTN1, MIGA2, RN7SL814P, MST1, ITGB2-AS1, CRIP1, GRIFIN, AC105275.1, PARK7, RPS21P6, PDCL3, ENSG00000188460, PCM1, PGA5,
ANAPC15, RNU6-536P, FEZF1, SMAP2, ENSG00000254855, AC099753.1, KCNK3, EEA1, TRIOBP, AC015853.2, BNIP3P14, PTPRVP, ZNF268, CHST12, ENSG00000205955, AL137060.3, EVI5L, TKFC, AL033528.2, SETP6, HEPACAM2, ZC2HC1A, ENSG00000279322, RNU2-37P, FNDC5,
LOC339666, TTLL10, TMEM221, IGHMBP2, HSPA5, CD300LG, LINC02739, KCTD10, ENSG00000253785, CYB5A, JDP2, AC114781.2, TRA2B, ENSG00000253603, LPAR3, KIF2C, MIR4310, ENSG00000233766, FOXJ2, ENSG00000269547, PLEKHH3, LOC105370532, PABPC5, MIR3667HG, HMCN1,
CCDC141, EFCAB6, CTAGE1, B4GALT6, GTF2IP4, CRYBA1, CCDC187, AC080129.1, AL596188.1, AC044873.1, NRXN1-DT, TSPAN4, DHX15, AL132711.1, FNIP2, AC074011.1, TIA1, ADAM30, CCNYL6, DPCD, FASN, WBP4, RNU105C, ENSG00000260778, ENSG00000235489,
SNORA63B, GK, CORO1A, DEPDC5, LPXN, MRPL9, RAD9B, PCSK5, MIR218-1, LINC01419, AC069234.4, SGSM3, AC009812.1, ENSG00000177173, ENSG00000231095, ENSG00000237004, RNU7-51P, EML4, LINC01843, FAM187A, ENTREP2, IQSEC3-AS3, MCM9, LINC02289, ZNF843,
ENOSF1, SYTL3, MIR345, LINC02774, STRN3, COA1, B4GALNT2, ENSG00000235044, LRRC1, KIF3B, APMAP, TNC, KLHL27, TMEM186, MT1X, FOLH1, SLC16A1, LCNL1, ZNF609, LOC124904795, RMND5A, STAR, ULK3, CR1L, CLPSL2,
XRCC3, BRD10, ING2, CYTH2, AC027801.4, LNCROPM, TWNK, ADNP-AS1, SYNCRIP, JMJD7, BEX3, ENSG00000204894, ENSG00000236307, SKP1, LINC02902, ENSG00000241098, CTBP1-AS, IVD, SACS, ENSG00000227175, ENSG00000223398, ECH1, STK40, ENSG00000241627, SMCHD1,
BPESC1, DPY19L3, LOC124905176, PSMC2, ENSG00000176222, HENMT1, DENND2A, SQLE, EIF5B, ENSG00000277188, SNORD121A, PIWIL4-AS1, POLR3B, FAR2P2, ACCSL, ENSG00000234680, CATSPERB, RN7SL614P, TSPAN12, PLA2G2A, CERS4, ENSG00000279431, MANF, ALG1, SOX9,
MED28-DT, MARCHF5, ZC3H7A, MEIS2, SOX14, IFT20, C16orf54, LINC02010, ENSG00000235554, POGLUT2, ZNF160, SLC20A1, LOC105379178, RNF5, MYO3B, MLXIPL, ENSG00000283123, ETNK2, LINC02372, HLA-DRB1, ENSG00000278333, TUBGCP4, PER2, NANOGP3, IGHJ3,
ENSG00000278911, DERL2, RN7SL479P, ENSG00000217135, C1GALT1P3, LINC01117, SAMHD1, XYLB, ENSG00000250362, ENSG00000226905, LOC105371899, SLC22A23, RPL23AP26, LINC01549, GNS, ENSG00000271616, NTF3, MACROD2-IT1, TUBA4A, MPPE1P2, RRP9, ADAD2, CIT, IVNS1ABP, ENSG00000258741,
AP001172.1, LOC100419512, OLFML2A, AC104002.3, MGARP, SFMBT1, IFI35, AL445685.1, SUCO, PTPN23, RPH3AL, GAS2, ENSG00000229162, ENSG00000214369, CARHSP1-DT, GPRIN1, LINC00635, ENSG00000176659, SNHG19, VAV2, HACL1, TP73, ENSG00000203804, BX072579.1, ENSG00000232909,
ENSG00000256742, SMS, ENSG00000218363, SEC61G, NAA20, ECHDC2, LOC107986400, AC126773.6, ACBD7, TOP6BL, EVA1C, IDH3B, LINC01093, TICRR, GLCE, RASGRP2, LINC02328, PRXL2A, ENSG00000225673, ENSG00000254552, TPM2, AC020743.1, PDZRN3, NUBPL, MIR6068,
NKX3-1, LRRN4CL, CENPL, LYPLAL1-DT, CHCHD2P1, ENSG00000262262, MFN1, ATAD2B, PIGB, ENSG00000249071, MICALL2, ENSG00000235910, ENSG00000237396, KRT8P39, AC145207.6, ENSG00000272694, AP2B1P1, ENSG00000259591, ENSG00000225455, SRCIN1, YBX2, ENSG00000230385, OTX2P2, AC018558.1, MED6,
MOXD1, ENSG00000258568, PAFAH1B2, RASGRP3, OGA, TMEM243, XKR7, SRSF4, ENSG00000232200, PBX1, FAM217A, GASK1A, ELF5, PREPL, FOCAD, NBPF12, ENSG00000254063, AC025752.1, COL27A1, RPL37P10, LOC124904332, FURIN, ENSG00000273484, LINC02593, EXOSC4,
MT2A, ENSG00000259707, ENSG00000279977, PRDM8, RN7SL208P, ACAT1, ENSG00000239719, AL161668.1, MAPK3, OSGEP, AL022328.3, ENSG00000259393, WDR47, TRBV12-2, ENSG00000272446, CCDC88B, TAPBP, ENSG00000278998, ENSG00000242686, UPB1, THBS3, P4HTM, ENSG00000240673, CD59, IGFL1,
CLCN4, TBC1D10A, BRIP1, PDE4B-AS1, RMP24P1, ENSG00000100101, UBR3, IFI27L1, JADE2, GAN, AL035416.1, FNTB, RGS2, PTPRU, ZNF580, SCX, TLCD4, SRRM2, RPL30, ENSG00000224418, SEPHS1P6, GLRX5, ENSG00000238041, MXD4, TSPAN9-IT1,
TUBA3GP, DANCR, HSD17B1, PFKFB4, RNA5SP24, PRKAR1B, SLC3A2, LOC105370586, POLE, BTNL9, CCNE1, AP005271.1, ENSG00000268614, TSGA10IP, ENSG00000259413, TRMT61A, ENSG00000267147, AJ009632.2, MAP3K9-DT, AC006065.4, PARP10, RNF220, ARHGAP8, ENSG00000262703, MIR130A,
AK5, LINC02118, ZNF287, VKORC1L1, IGHV3-62, MSH2-OT1, CKAP2-DT, RAB3GAP2, CNBD2, NDUFB9, MBL1P, MYO7B, SRD5A3, UBE2I, S100A3, ENSG00000248925, TTC28-AS1, RBM15B, FREM2, GEMIN7, EIF6, AC022915.3, TTI1, TRIM56, FAM151B,
MIR3153, TOR3A, LINC01817, RHOBTB1, ENSG00000255016, C1orf50, AC113391.2, GUCY1B1, OLIG2, NAB1P1, AL592494.2, UBL5, CPNE7, RDXP1, ZBED8, GPX8, ZNF471, PGLS-DT, ENSG00000256155, TMEM220, NKAP, RAD51D, GRM3, TP53INP1, PLEK,
SLC35A3, AC027343.3, AC092127.1, COPS7A, NCF4-AS1, ENSG00000279119, LINC00373, RGP1, SLC1A2-AS1, NFKBID, BCL2L14, RNY4P29, RN7SL268P, TMEM79, MAGED2, MIEN1, ENSG00000235967, ARMH3, FAM227A, ENSG00000175170, MOSMO, ENSG00000271569, ENSG00000268401, WBP11, CREB3L3,
TRBV20-1, RPS4XP3, BICDL2, RN7SL51P, RNF183, HEXIM2-AS2, ENSG00000279478, LOC105375050, QPCTL, ENSG00000255234, AC021785.1, PRKCH, LINC01973, CNTFR-AS1, ENSG00000253981, AC015802.3, AZIN2, ENSG00000260475, SNTG1, ENSG00000278638, FAM13B, ENSG00000250562, DHCR7-DT, HOXB2, BOLL,
RIN1, RPS15AP19, OTUD4, BAHD1, PTPRK, ENSG00000211676, CCNC, CCT6P1, ZNF529-AS1, GALM, FAM30A, ENSG00000256271, AL590787.1, ENSG00000229247, TBC1D16, GCSIR, C17orf114, CACHD1, RETREG3, ENSG00000232605, LOC100421775, PRDM8-AS1, CEP57L1, CIITA, AC144831.1,
LIMK2, RPL13, KATNB1, AC105275.2, NDRG3, LINC01554, CSNK2A2, LINC00632, SNORA6, AC023078.1, CDKL2, ENSG00000105793, LIMA1, SIDT2, MMS19, SERPINB8P1, RNU6-697P, NKD1, TRIB3, FKTN-AS1, ENSG00000258615, LINC01502, FDXR, ZNF850-DT, JMJD4,
AP001610.3, PLPP4, TTPAL, CCDC175, ASZ1, ENSG00000184523, MIR3074, ERF, AC254633.1, SSC5D, LINC02823, ENSG00000250853, AC005609.5, PHACTR2, ENSG00000280454, ZFYVE16, RCE1, ELL, CD180, ENSG00000248471, MIR193B, ZNF674-AS1, LOC100422519, ENSG00000278986, ZC3H7B,
RPS27AP12, TMEM151A, TRIM8, ZNF571-AS1, IGKV3-20, ENSG00000261151, PAGE4, AC022182.2, MON2-AS1, SLC24A3, ENSG00000180221, ENSG00000261215, ENSG00000257921, AC010973.2, ETAA1, DNAH8, ENSG00000243643, ENSG00000260371, EPHA6, ENSG00000224786, TSKU-AS1, ENSG00000255111, ENSG00000227653, CASQ1, RIMKLB,
HMGB1, RNF146, PPT1, TMEM39A, ZNF233, NAMPTP2, ENSG00000272762, ATP1B1, ENSG00000269811, ENSG00000255050, LINC01097, RYR3-DT, AC099482.1, EGFLAM-AS4, DGUOK-AS1, DNAJA1, TMEM65, ENSG00000233073, TMEM267, ENSG00000262400, RNU7-61P, ZNF420, AC012355.1, SLC7A3, AL021707.3,
SNX30, DRC7, LOC105374910, ANKRD50, GSK3B-DT, ENSG00000260170, CEP295NL, BTAF1, TEX14, TUBB8P1, ULK2, EFCAB12, SMIM36, CEP41, ERAP2, NTN4, ENSG00000262067, ENSG00000228721, SUMO4, ENSG00000241879, EOLA2-DT, MIR3622B, LINC01805, IL1R2, RNASET2,
TRAPPC3L, ENSG00000249360, FOXL1, SLC39A10, SERPINA12, AC025754.1, PRPF40A, MMP14, LOC124900322, VIPR2, ENSG00000279513, ENSG00000255354, COPS2, KLHL24, RBM34, AC136628.4, MIGA1, LOC642361, AXDND1, ENSG00000277867, ENSG00000260005, AC137834.2, DZANK1, CLTC, LRWD1,
CENPI, TOB1, ENSG00000224337, FAM163A, PRPSAP2, MMP2, AC112503.1, LINC02408, ENSG00000235240, EIF1B, CINP, SIRT3, ENSG00000213046, COMMD8, AC010536.2, SZT2, TEP1, SNX30-DT, ENSG00000205794, FBL, CENPBD1P, AC073651.1, TMEM245, TRIM25, MIR1229,
LLGL2, H2AC8, ZFTRAF1, ENSG00000259867, ERCC6L, AC008632.1, GNGT2, RNF139-DT, FAAP24, ENSG00000234388, ENSG00000223403, FOXN2, LOC105372988, AL138760.1, PDHB, ATP1A1-AS1, H3C5P, GRASLND, AC022706.1, ENSG00000280149, ANKRD24, IRF2-DT, RF02164, ENSG00000248216, SMPD1,
ENSG00000244627, RN7SKP272, ENSG00000270344, ENSG00000279879, TGFB1I1, MAP3K2-DT, TLR6, GPNMB, CAGE1, ARID1A, RNF225, ENSG00000213205, FAM133A, AL392089.1, MAP2K4, REELD1, DMRTA1, ZNF358, GNG11, SF3B2, AL096869.3, PCYT1B-AS1, DIP2A-IT1, ZNF470-DT, AC015795.1,
A2MP1, LRAT, CA3, DLEU2, ENSG00000259652, PRSS8, ENSG00000258290, CKM, TMC6, LINC02003, GLRB, MIR1972-2, NPRL3, BAK1, GORAB, ENSG00000269737, CFAP70, ENSG00000120709, ENSG00000233858, PPP1R8, ENSG00000277966, POGLUT1, ENSG00000267658, CALHM4, SCAMP4,
ENSG00000266373, MLPH, AC074194.1, KRT72, ARMC5, DDAH1, CHIA, MTCH2, AC078846.1, ENSG00000257129, ENSG00000279887, INS, BAZ1B, TCEANC2, ENSG00000244301, SPOCK3, EBAG9, RBM24, AC087289.1, MIR1470, TMEM176B, ENSG00000213137, COX6A1, PLPPR4, MGA,
ENSG00000230182, LOC124902076, AC107373.2, PEX6, ENSG00000253819, LINC02210-CRHR1, ASTN2, CATSPERT, RAB35, ENSG00000224063, PLEKHG3, NATD1, TMEM129, ENSG00000206549, RPL7P16, GSG1L, ENSG00000256804, ENSG00000215478, AC040934.1, SYNJ1, BRIX1P1, CCT5, DIS3L, LRRC23, AP003068.3,
LOC390332, ENSG00000181101, RN7SL117P, TLE5, MRPS9-AS1, ENSG00000282968, WDR64, UBQLN3, TRBV4-2, TRIR, AL513542.1, IL17RC, DGKH, LRRC63, KRTAP5-2, ENSG00000231808, ENSG00000279752, ZNF550, ENSG00000275666, LOC124904917, AL136131.2, AC091544.7, CT55, ENSG00000234193, DDX20,
BTN2A2, ENSG00000280089, LINC01550, AC008080.2, FAM186B, RNA5SP21, LOC729732, TMEFF2, SPMIP3, NR1D2, WFIKKN1, ENSG00000270866, TRBV24OR9-2, ENSG00000226604, AKAP1-DT, RLF, RNF180, KCTD9, KCND1, CUTA, ENSG00000270591, LINC03122, KIAA0040, TBCD, SYNGAP1,
TEDC2, NR4A3, C10orf71, ENSG00000237637, SLC24A5, NAGPA-AS1, ATP1B2, TMEM265, RARS2, ENSG00000280302, GPS2, AL034548.1, ENSG00000180663, MAPK13, SMU1, ENSG00000219532, ENSG00000280333, AC092687.2, ENSG00000255014, PTK2, ST3GAL3, AC005999.1, AL137027.1, CDH2, RFXANK

Factor: MYCN (MYCN proto-oncogene, bHLH transcription factor)
